MOZ/MORF histone acetyltransferase complex
Canis lupus familiaris, Gene Ontology annotations

A histone acetyltransferase complex that has histone H3 acetyltransferase and coactivator activities. Subunits of the human complex include MYST3/MOZ, MYST4/MORF, ING5, EAF6 and one of BRPF1, BRD1/BRPF2 and BRPF3.

Identifier: GO:0070776
Parent terms: is a H3 histone acetyltransferase complex
Aspect: cellular component
Evidence codes: IBA biological aspect of ancestor; IEA electronic annotation

Genes annotated directly (1):
- MEAF6 (MYST/Esa1 associated factor 6): part of, IEA

Genes annotated directly: part of, IBA; IEA (5):
BRPF1, BRPF3, ING5, KAT6A, KAT6B
